# hsa-miR-519a-5p

Organism: Homo sapiens
Source: ENCORI (starBase), predicted sites supported by Argonaute CLIP-seq

Targets (303):
ACP1, ACSL4, ACSL6, ADAM9, ADAMTS12, ADD3, AEN, AFF4, AHR, AL096711.2, AMD1, ANLN, ARFGEF3, ARHGAP5, ARL2BP, ASB13, ATG14, ATL3, ATP11C, ATP2A2, AVL9, AXL, BATF3, BCL2L2, BEND4,
BPNT2, BRWD3, C1QBP, C1QTNF6, CAB39, CACYBP, CALCRL, CALD1, CALM1, CASP2, CBX1, CBX3, CBX4, CCDC43, CCDC6, CCNG1, CCNL1, CD44, CD9, CDC5L, CDK6, CELF1, CELF2, CHERP, CLCN5,
CLEC17A, CLK4, CNTNAP1, CREB1, CREBRF, CRIPT, CUL3, CYP51A1, DDHD2, DDX21, DKK1, DSG2, DTL, DTX3L, ECHDC1, EEF1E1, EFNB2, EGLN3, EIF2AK1, ELK3, ELL2, EPB41, EPB41L5, ERC1, ERLIN2,
ESM1, ETNK1, ETV5, FEZ2, FSAF1, FSD1L, G3BP1, GMFB, GNAQ, GOLGB1, GOLPH3, GPAM, GRPEL2, GTF2A1, GTF3C4, H3-3B, HDIP1, HECTD4, HIPK2, HIPK3, HMOX1, HNRNPC, HNRNPR, HOXB3, HSDL1,
IL6ST, INPP5F, IP6K2, ITGAV, ITSN1, JMJD1C, KCNH8, KIAA0408, KLF10, LAMC1, LCOR, LCP1, LIFR, LMTK2, LPGAT1, LPP, LRATD2, LRRC58, M6PR, MANEA, MAP2, MAPK8, MBNL3, MEF2D, MKLN1,
MME, MMP1, MMP16, MMUT, MN1, MRPL42, MTAP, MTHFR, MYO6, NAB1, NAT10, NCAPG2, NCOA4, NFE2L1, NFIB, NFKBIZ, NHLRC2, NPR3, NRAS, NRCAM, NUCKS1, NUDT16, NXPE3, OCIAD1, OCRL,
ONECUT2, PAFAH1B1, PAICS, PAN3, PANK3, PAPPA, PBDC1, PCDHGC3, PDHX, PDLIM5, PDZD8, PEX5L, PGK1, PGM2L1, PGM3, PHF6, PI15, PID1, PIGM, PIK3AP1, PLEKHA3, PMEPA1, PPP4R3A, PPP4R3B, PPP6R3,
PRKAA2, PRKAB2, PRKAR1A, PRKAR2B, PROX1, PRRC2C, PSMD12, PTDSS1, PTPN4, PUM2, QKI, RAB14, RABEP1, RASSF3, RBM27, RC3H1, RCAN2, RDH10, REG1B, RERE, RHOA, RHOBTB3, RHOT1, RIOK1, RND3,
RNF111, RNF14, RNF182, RNF40, RORA, RPRD2, RRM2B, RRP15, RSL24D1, RSPRY1, RUNX1, SACS, SAPCD2, SAV1, SCOC, SDC4, SDHAF2, SEC14L1, SELENOI, SEPTIN2, SERP1, SESN2, SH3PXD2A, SHANK2, SHOC2,
SIX1, SLC16A1, SLC25A33, SLC25A40, SLC26A2, SLC31A1, SLC39A10, SLC39A6, SMAD5, SMC4, SNN, SNX1, SNX27, SOCS6, SOX5, SPCS3, SRSF5, SSR3, SSX2IP, STARD4, STAU2, TAF11, TANC2, TBC1D2B, TCF4,
TEAD1, TERF2IP, TFRC, THBD, THBS1, TIMM10B, TJAP1, TMCO1, TMEM123, TMEM127, TMEM167A, TMEM170B, TMEM248, TMX3, TNFRSF10B, TPD52, TRAF6, TRAK1, TRIM2, TRIM47, TSLIG2, TTLL7, UBE2J1, UNC13B, USP8,
VKORC1L1, VMA21, WAPL, WASL, WDFY3, WDR76, WNK1, YAP1, YIPF5, YPEL5, ZBTB10, ZBTB34, ZCCHC10, ZFP36L1, ZMAT3, ZNF217, ZNF223, ZNF275, ZNF367, ZNF37A, ZNF451, ZNF516, ZNF587, ZNF592, ZNF652,
ZNF791, ZRANB1, ZSWIM6
